Organism: Homo sapiens
Source: Enrichr library BioPlex 2017
Set type: proteins that physically interact with the named protein or belong to its complex
Resource: http://bioplex.hms.harvard.edu/

Genes (16):
KCNJ10, CD74, PRKCSH, CCDC107, COPA, COPZ1, ERGIC2, COPG2, COPE, FGFRL1, COPB2, ARCN1, COPB1, NUDCD1, ATL2, ERGIC3

Set: COPG
